# ETS1 (ETS proto-oncogene 1, transcription factor) (part 2 of 8)

Organism: Homo sapiens
Source: UniBind robust binding sites
Method: ChIP-seq peaks with a well-placed motif match, within 1000 bases of a transcription start site; from most of the collection's experiments

Genes with a site, most supported first, continued:
RPN2, CTNNBL1, TTI1, RPRD1B, TTPAL, SERINC3, PIGT, ACOT8, ZSWIM3, STAU1, PTPN1, DPM1, MOCS3, RTF2, ARFRP1, ZGPAT, ENSG00000273154, PRPF6, USP16, AF129075.2, URB1, ENSG00000256073, TRMT2A, RANBP1, ZNF74,
LZTR1, AC002470.1, UBE2L3, PPM1F, SF3A1, CCDC157, MORC2, TUG1, EIF4ENIF1, AL096701.4, SFI1, DEPDC5, TXN2, RPS19BP1, EP300, MIR1281, JAGN1, FANCD2, ENSG00000291078, ATG7, CCDC174, MRPS25, MLH1, EPM2AIP1, WDR48,
SCN11A, PTPN23, PTPN23-DT, DHX30, USP19, CCDC71, GPX1, GLT8D1, SPCS1, RPP14, HTD2, SUCLG2, SUCLG2-DT, ARL6IP5, FOXP1, TOMM70, LNP1, GSK3B-DT, UMPS, ENSG00000288713, OSBPL11, ASTE1, NEK11, UBA5, ACAD11,
RASA2, TSC22D2, LINC00886, LXN, MFSD1, AC080013.5, KPNA4, KRT8P12, SERPINI1, RPL22L1, TNIK, MFN1, SOX2-OT, PARL, RPSAP31, ENSG00000283765, ENSG00000289385, TMEM44, ENSG00000229334, PCYT1A, RNF168, TMEM175, GAK, MAEA, SH3TC1,
ENSG00000250634, DHX15, SMIM20, SMIM14, SMIM14-DT, SCFD2, EXOC1-AS1, CENPC, MOB1B, MOB1B-AS1, HNRNPD, ENSG00000272677, HNRNPDL, SEC31A, SLC9B1, AP1AR, ENSG00000260526, ENSG00000151611, DDX60, SPCS3, SPCS3-AS1, ENSG00000289149, PRIMPOL, CENPU, CLPTM1L,
ENSG00000286388, CCT5, ATPSCKMT, GUSBP1, PRKAA1, ENSG00000288911, RIMOC1, AC008875.3, TMEM267, AC114956.3, SETD9, AC008937.1, PDE4D, ERBIN, CDK7, RASA1, SLF1, KIAA0825, AC025766.1, ENSG00000224032, SNORA13, DCP2, PGGT1B, AC008494.3, TMED7,
TMED7-TICAM2, PHAX, C5orf63, ENSG00000279446, HSPA4, AC113410.4, ENSG00000289267, ETF1, ENSG00000289155, HARS2, HARS1, TAF7, ENSG00000288095, DELE1, NR3C1, CSNK1A1, NOP16, HIGD2A, TMEM14B, TMEM14B-DT, ENSG00000272162, NOL7, ENSG00000261071, TPMT, KDM1B,
CDKAL1, TRIM38, H4C3, H1-4, ENSG00000291338, HMGN4, H2BC12, ZSCAN16, ZSCAN9, GNL1, PRR3, B3GALT4, PFDN6, WDR46, MIR6834, LEMD2, PPIL1, TAF8, RPL7L1, YIPF3, POLR1C, MAD2L1BP, MRPS18A, MCM3, LINC00680,
LOC101927293, ENSG00000283352, KHDC1, KHDC1-AS1, ENSG00000243501, CDC50A, TMEM30A-DT, RNGTT, ENSG00000280277, ENSG00000289931, MDN1, NDUFAF4, HACE1, ENSG00000271099, MTRES1, CD164, AL359711.2, TRAF3IP2, ENSG00000228624, AKAP7, MTFR2, REPS1, LATS1, LOC645967, TMEM181,
NUDT1, MRM2, ENSG00000286192, RNF216P1, RBAK, RBAK-RBAKDN, ZDHHC4, ZNF12, TAX1BP1, TAX1BP1-AS1, ELMO1, VPS41, PPIA, BAZ1B, DBF4, SLC25A40, ZKSCAN5, ZBED8L, TRIM4, LOC105375423, MCM7, ZCWPW1, MEPCE, POP7, MUC12-AS1,
ALKBH4, LRWD1, MIR5090, ZNF800, METTL2B, EXOC4, UBN2, CASP2, ZNF767P, DNAJB6, LOC105375610, NAT1, PPP3CC, TRIM35, PTK2B, EXTL3, EXTL3-AS1, POFUT3, MAK16, PLPBP, ASH2L, BAG4, LSM1, NSD3, AC087623.2,
GOLGA7, SLC20A2, SMIM19, RB1CC1, ENSG00000288818, UBXN2B, PEX2, ENSG00000288756, IMPA1, PIP4P2, VPS13B, VPS13B-DT, YWHAZ, RRM2B, ENSG00000246263, ENSG00000253633, SLC25A32, DCAF13, EBAG9, EBAG9UORF, RAD21, RAD21-AS1, MIR3610, DSCC1, TYW2,
RNF139, RNF139-DT, TSNARE1, AC134682.1, ADCK5, ZNF517, ZNF252P-AS1, ZNF252P, SMARCA2, CDC37L1, CDC37L1-DT, JAK2, UHRF2, NOL6, TRMT10B, HNRNPK, CKS2, ENSG00000289123, CENPP, NOL8, TBC1D2, SMC2, INIP, WDR31, AKNA,
RAB14, ODF2, ZER1, LRRC8A, KYAT1, FUBP3, TSC1, MRPS2, PIERCE1, DNLZ, TOR4A, DPH7, TCEANC, AP1S2, POLA1, MED14, ENSG00000234636, USP9X, ZNF81, MAGED1, OGT, ALG13, C1GALT1C1, UTP14A, VAMP7,
UBE2J2, PUSL1, DVL1, CEP104, DFFB, RNU5E-1, AL021155.5, MFN2, AL096840.2, RNU1-2, UBR4, EMC1-AS1, MTFR1L, AL020996.1, SMIM12, AGO3, EVA1B, SNIP1, NDUFS5, ZMYND12, PPCS, P3H1, KIF2C, AKR1A1, EFCAB14,
KTI12, AL445685.1, ENSG00000285839, TXNDC12, ORC1, PRPF38A, OMA1, AL035411.3, LOC101926907, ZRANB2, ZRANB2-DT, LRRIQ3, FPGT, FPGT-TNNI3K, C1orf52, ENSG00000223653, SLC30A7, EEIG2, PSRC1, LAMTOR5, LAMTOR5-AS1, BCAS2, NRAS, WDR3, GDAP2,
PRPF3, LOC107985203, HAX1, IL6R, KHDC4, BCAN-AS2, UFC1, PRRC2C, SUCO, COP1, IVNS1ABP, ENSG00000273004, DDX59, DDX59-AS1, RABIF, IKBKE, GPATCH2, SPATA17, ENSG00000289962, TBCE, LOC124904559, ZNF669, ZNF692, PTER, DNAJC1,
CCDC7, ENSG00000286409, CREM, ZNF239, ERCC6, NRBF2, NUDT13, KIF11, CEP55, TCTN3, COX15, CUTC, ENSG00000285932, CHUK, ENSG00000227492, BORCS7, ENSG00000270316, AL358790.1, GSTO1, NHLRC2, DCLRE1A, MTG1, TSPAN4, TMEM9B, ENSG00000254860,
EIF4G2, SERGEF, LIN7C, BDNF-AS, QSER1, TCP11L1, CAPRIN1, LOC101929918, SLC35C1, SLC43A1, LPXN, ENSG00000255139, UBXN1, BSCL2, MARK2, SYVN1, MAP3K11, SF3B2, RCE1, LTO1, PAAF1, COA4, SERPINH1, UVRAG, THAP12,
GVQW3, CCDC83, ENSG00000279742, TAF1D, BKGD, ENSG00000284057, PANX1, CCDC82, JRKL, BIRC2, ENSG00000288833, CFAP68, FDXACB1, ENSG00000258529, PIH1D2, NKAPD1, PTS, MPZL3, ATP5MG, AP001267.1, ENSG00000285827, ENSG00000149557, HYLS1, TIRAP, NECAP1,
ENSG00000279865, MANSC1, CMAS, DNAI7, ETFRF1, YARS2, AC087588.3, SLC38A4-AS1, AMIGO2, ENSG00000258017, CERS5, BLOC1S1, ENSG00000258311, DNAJC14, TMEM198B, SMARCC2, AC073896.4, NABP2, STAT2, STAT6, R3HDM2, R3HDM2-DT, GLI1, SLC16A7, CCT2,
MIR3913-1, MIR3913-2, CNOT2, PRANCR, BBS10, DUSP6, TMPO, TMPO-AS1, SCYL2, DEPDC4, TDG, ENSG00000288744, ALKBH2, ATXN2, ATXN2-AS, RNF10, LOC128071547, CFAP251, SBNO1, SBNO1-AS1, MIR8072, FBRSL1, ZNF84, ZNF84-DT, UBL3,
RFC3, DGKH, ARGLU1, ENSG00000272274, NAXD, NAXD-AS1, LAMP1, HNRNPC, TRAV14DV4, DAD1, PSMB5, TINF2, ENSG00000289979, G2E3, EAPP, PSMA6, TRAPPC6B, RPL36AL, MGAT2, ENSG00000214900, TMX1, ENSG00000258537, FRMD6, TRMT5, SLC38A6,
ESR2, AL161756.1, FCF1, AREL1, DLST, EIF2B2, ACYP1, ALKBH1, SLIRP, SNW1, SLIRP-OT1, TRIP11, ENSG00000258982, MARK3, TEX22, NIPA2, SRP14, SRP14-DT, INAFM2, VPS39, ENSG00000261002, CCNDBP1, AC068724.1, LOC124903478, AFG2B,
ADAM10, ENSG00000286897, ICE2, RORA-AS1, RAB11A, ZWILCH, RPL4, EDC3, LOC101929408, CIB2, EFL1, SAXO2, WDR73, MRPS11, MRPL46, MPG, TMEM204, PRSS30P, ZNF213, ZNF213-AS1, NDE1, LCMT1, LCMT1-AS1, RABEP2, MAZ,
ALDOA, AC093512.1, ZNF785, AC093249.2, FBRS, ENSG00000260851, TK2, ENKD1, C16orf86, ENSG00000261884, AC020978.4, COG4, SF3B3, AP1G1, ATXN1L, IST1, MLKL, ACSF3, DPH1, AC090617.1, CAMTA2, ZNF232-AS1, ZNF232, EIF4A1, ENSG00000264772,
WRAP53, MIR4521, TVP23B, UTP6, CCT6B, ZNF830, CDC6, ODAD4, PSMC3IP, AC067852.5, LUC7L3, DHX40, APPBP2, ENSG00000259349, CCDC47, DDX42, NOL11, ATP5PD, KCTD2, MRPS7, GGA3, ENSG00000265342, MIR3678, EXOC7, TMC6,
CANT1, TEPSIN, NDUFAF8, P4HB, AP000894.4, MYL12B, MYL12-AS1, RAB12, MPPE1, AP001269.4, PSMG2, CEP76, SEH1L, SS18, ENSG00000267764, MBD1, SERPINB8, LOC105372165, RTTN, LOC105372180, UQCR11, ENSG00000267059, CSNK1G2, AP3D1, FZR1,
PIAS4, TIPE1, SAFB2, SAFB, ARHGEF18, ELAVL1, DNMT1, ICAM1, SLC44A2, ILF3, ILF3-DT, ZNF653, ENSG00000267477, ZNF700, ENSG00000267179, ZNF136, ZNF443, ENSG00000268870, FBXW9, JUNB, FARSA, ASF1B, ADGRL1-AS1, C19orf44, CALR3,
SMIM7, ENSG00000268790, TMEM38A, NIBAN3, KXD1, ZNF682, CEP89, FAAP24, GPATCH1, ENSG00000289378, ZNF181, AC020910.5, ZNF792, TMEM147, TMEM147-AS1, ZNF540, ZNF571, ECH1, PSMC4, SNRPA, ACTMAP, ENSG00000213904, ZNF283, ZNF234, ENSG00000289428,
OPA3, EML2-AS1, CALM3, PPP5D1P, SAE1, DHX34, ENSG00000288827, ZNF432, AC011468.5, ZNF701, ZNF321P, ZNF160, MYADM, LENG8, LENG8-AS1, ZNF524, FIZ1, ZNF582, ZNF582-DT, ZNF304, AC005261.2, ZNF550, ZNF211, ZNF776, ZNF552,
ZNF587B, ZNF584, ENSG00000232098, CHMP2A, ITGB1BP1, CPSF3, ODC1, ENSG00000257135, PDIA6, FLJ33534, CIMIP5, ROCK2, ATAD2B, UBXN2A, COX7A2L, PREPL, CAMKMT, PPP4R3B-DT, PPP4R3B, PNPT1, AHSA2P, USP34, USP34-DT, LOC107985767, ENSG00000289855,
RAB1A, SNRPG, TIMCC, AC022201.2, STAMBP, POLE4, COX5B, MAP4K4, GCC2, SEPTIN10, SOWAHC, ENSG00000278962, ENSG00000287165, WASH2P, SLC35F5, RNU4ATAC, ENSG00000265451, IWS1, PLEKHB2, ACVR1, UPP2, HAT1, CIRSR, SCRN3, WIPF1,
ATF2, MIR933, AC096649.1, CHROMR, WDR75, ENSG00000288866, AC005540.1, DOCK10, SP110, ARMC9, SCLY, PER2, ENSG00000283635, DTYMK, ING5, NOP56, MIR1292, ITPA, ENSG00000289494, SMOX, GPCPD1, ZNF133, SEC23B, NXT1, AL035661.2,
APMAP, TPX2, ENSG00000289492, EIF2S2, ERGIC3, ROMO1, NFS1, TGIF2, DLGAP4-AS1, RBL1, AL136172.1, ZNFX1, ZFAS1, SNORD12C, ENSG00000274760, ENSG00000277830, SPATA2, DIDO1, ENSG00000290226, SAMD10, IFNAR1, ENSG00000289238, RCAN1, ENSG00000288711, AP001432.1,
TRAPPC10, CFAP410, AP001062.2, ANKRD54, JOSD1, MCAT, TSPO, TTLL12, GTSE1, GTSE1-DT, TBC1D22A, TRCR1, LOC124906209, TAMM41, NGLY1, CMC1, ENSG00000284669, SHISA5, ARIH2, ARIH2OS, QARS1, NICN1, ENSG00000283189, PARP3, RRP9,
RFT1, IL17RD, TMF1, NSUN3, DHFR2, CD47, COX17, CCDC14, EEFSEC, ATP2C1, NME9, SIAH2, ENSG00000289005, DHX36, EIF5A2, AC061708.1, ECT2, ZMAT3, DNAJC19, POLR2H, IL1RAP, ENSG00000231770, TFRC, POLN, HAUS3,
ENSG00000290263, PGM2, SLAIN2, CHIC2, CLOCK, REST, SULT1B1, MTHFD2L, AC093677.2, USO1, ENOPH1, HERC5, PDLIM5, EIF4E, AC019131.1, LAMTOR3, DNAJB14, NFKB1, AF213884.3, ENSG00000246560, TBCK, AIMP1, CAMK2D, METTL14-DT, PLK4,
ELF2, ELMOD2, HPF1, AGA, CDKN2AIP, SNX25, EXOC3, ENSG00000221990, ZNF622, ENSG00000289112, TARS1, ENSG00000249572, TTC23L, TTC23L-AS1, PPWD1, CENPK, CCDC125, AK6, RAD17, TAF9, MRPS27, PTCD2, SCAMP1, SCAMP1-AS1, LUCAT1,
CAST, FAM174A, FAM174A-DT, APC, SRP19, GRAMD2B, AC011416.3, SLC12A2, SLC12A2-DT, LYRM7, AFF4, AFF4-DT, STING1, CYSTM1, SRA1, YIPF5, KCTD16, TNIP1, ENSG00000289970, HAVCR2, MED7, THG1L, NPM1, RGS14, GRK6,
ZNF879, ENSG00000271361, ENSG00000288612, AL138831.2, ENSG00000288904, PRP4K, AL138831.1, RIOK1, CAGE1, TXNDC5, ENSG00000145979, ENSG00000289257, DEK, H2AC9P, LOC105374988, LINC00240, ZKSCAN8, ZSCAN23, TUBB, CSNK2B, GPANK1, ENSG00000263020, KIFC1, NUDT3, CNPY3,
ENSG00000287825, AARS2, FBXO9, LOC128031835, SMAP1, MTO1, PHIP, AL356776.2, ZNF292, PNISR, ENSG00000228506, SLC60A2, SLC60A2-DT, ZUP1, GOPC, MED23, ENPP3, HEBP2, ENSG00000215878, CITED2, STXBP5-AS1, MTHFD1L, ARID1B, SERAC1, GTF2H5,
IGF2R, FAM120B, ZFAND2A, ZFAND2A-DT, AP5Z1, ENSG00000196295, GARS1, MINDY4, AVL9, BBS9, HERPUD2, HERPUD2-AS1, CDK13, ENSG00000259826, PSMA2, MRPL32, ENSG00000256646, SEC61G, SEC61G-DT, ENSG00000289015, NSUN5, LINC03009, AKAP9, ANKIB1, KRIT1,
ENSG00000285953, ENSG00000289027, AP4M1, GNB2, IFT22, FBXL13, ARMC10, NAPEPLD, ENSG00000235354, CTB-30L5.1, CBLL1, CBLL1-AS1, TES, ENSG00000279086, LUC7L2, AGK, AGK-DT, ENSG00000231840, ZYX, FAM131B-AS2, PDIA4, PRKAG2, MCPH1, MCPH1-DT, MSRA,
ENSG00000260093, AC034111.2, BNIP3L, SDAD1P1, DPYSL2, LOC107986935, IKBKB, IKBKB-DT, TERF1, POP1, RIDA, ENSG00000253669, AZIN1, ENSG00000289653, ENSG00000253320, MED30, TMEM71, NDRG1, ENSG00000181135, PUF60, ENSG00000287222, MAF1, SLC52A2, FBXL6, ZNF250,
PLPP6, MTAP, ENSG00000264545, RIGI, TOPORS, TZMP1, ENSG00000288684, DNAJA1, B4GALT1, B4GALT1-AS1, FRG1HP, SMC5, ENSG00000268364, KIF27, IARS1, AL359710.1, PGAP4, RNF20, SUSD1, ZFP37, FKBP15, SLC31A1, PRPF4, CDC26, TRAF1,
RBM18, MRRF, ZBTB6, ZBTB26, GOLGA1, ZNF79, TTC16, PTRH1, SLC25A25, NAIF1, GLE1, GPR107, ENSG00000289226, GFI1B, MIR548AW, SURF4, STKLD1, ENSG00000238058, SEC16A, C9orf163, AGPAT2, TMEM203, NDOR1, NELFB, WDR45,
ENSG00000288053, ZC4H2, HDAC8, ENSG00000285547, MCTS1, BCORL1, RAP2C, RAP2C-AS1, MOSPD1, CCNL2, MRPL20-AS1, TPRG1L, AL513320.1, RERE, VPS13D, PRDM2, SDHB, CDC42, ENSG00000285752, HMGCL, RSRP1, AL031432.3, DHDDS, GPN2, SRSF4,
PEF1, ENSG00000235790, AC114488.3, TXLNA, SMAP2, DPH2, TOE1, MUTYH, TTC39A, ECHDC2, YIPF1, BCL10, GTF2B, ABCD3, AC118469.2, DPYD, AMPD2, ATP1A1-AS1, RNVU1-19, AC253572.2, ZNF687, ZNF687-AS1, PMVK, AL451085.1, GBA1,
LAMTOR2, PFDN2, NIT1, POGK, AL359962.3, ENSG00000236021, STX6, DHX9, ENSG00000287808, RGL1, ARPC5, CDC73, DENND1B, NEK7, ADIPOR1, RASSF5, CD46, PLXNA2, LINC00467, ENSG00000287033, RAB3GAP2, WDR26, TMEM63A, PYCR2, ENSG00000255835,
IBA57, GNPAT, FSAF1, LGALS8, LGALS8-AS1, ZNF670-ZNF695, ZNF670, ENSG00000227671, ZNF692-DT, GTPBP4, AL359878.1, PFKP, PFKFB3-AS1, KIN, ATP5F1C, RSU1, LOC105376435, ZNF485, CAP1P2, PARGP1, TIMM23, NCOA4, TIMM23B-AGAP6, TIMM23B, PARG,
WASHC2A, WASHC2EP, CCDC6, HERC4, GLUD1, MINPP1, ENSG00000286445, RNLS, ENSG00000289952, ENTPD7, AL133353.1, OGA, KCNIP2-AS1, GSTO2, MIR4482, MCMBP, FANK1, IFITM2, ENSG00000288681, RNH1, SMPD1, EIF3F, LOC101928053, SPTY2D1, METTL15,
TRIM44, ACCS, DGKZ, CELF1, NUP160, TMEM138, CYB561A3, EFEMP2, FOSL1, DPP3, ENSG00000255517, ANKRD13D, DCUN1D5, TIMM8B, SDHD, ENSG00000255292, RBM7, C11orf71, ENSG00000255663, ARCN1, ADIPOR2, TAPBPL, VAMP1, EPS8, ERGIC2,
BICD1, BICD1-AS1, GXYLT1, TWF1, ENSG00000273015, HDAC7, MCRS1, DAZAP2, TNS2, CD63, IKZF4, PAN2, PIP4K2C, MON2, RASSF3-AS1, RASSF3, KRR1, CEP83, CEP83-DT, NEDD1, TCP11L2, TCHP, PPP1CC, RBM19, VSIG10,
RNF34, RSRC2, KNTC1, SLC15A4, MPHOSPH8, IL17D, AL161772.1, LATS2, LINC00327, TNFRSF19, ENSG00000186184, SUPT20H, SUGT1P3, ITM2B, FNDC3A, DIAPH3, TGDS, AL442067.3, AL355075.3, ENSG00000259130, OXA1L, OXA1L-DT, ACIN1, C14orf119, SDR39U1,
ENSG00000258744, AP4S1, STRN3, BAZ1A-AS1, BAZ1A, SEC23A, SEC23A-AS1, FBXO33, LOC105370460, GCH1, ZFP36L1, DNAL1, ZC2HC1C, CEP128, EFCAB11, RIN3, GLRX5, SNHG10, CYP46A1, MIR151B, HSP90AA1, RCOR1, BAG5, COA8, ENSG00000256500,
KLF13, LPCAT4, ENSG00000251161, TMEM87A, GANC, CTDSPL2, ENSG00000259595, TLN2, TPM1, ENSG00000259498, RNU5A-1, THAP10, LRRC49, PKM, PARP6, COMMD4, AC105137.2, HMG20A, AEN, ISG20, GDPGP1, CIB1, ENSG00000284626, RCCD1, ENSG00000258384,
SELENOS, TARS3, CAPN15, ENSG00000277142, JMJD8, ZNF200, LINC00921, ENSG00000290183, DNAAF8, ANKS3, ERCC4, MARF1, MIR484, REXO5, EEF2K, COG7, LOC124903667, TNRC6A, ENSG00000262587, LCMT1P1, IL4R, AC106739.1, TUFM, SPNS1, ENSG00000261067,
AC009133.2, ENSG00000280607, VKORC1, ENSG00000255439, BCKDK, KAT8, AC135050.5, PHKB, ITFG1, ADCY7, OGFOD1, NUDT21, NUP93, NUP93-DT, RSPRY1, USB1, SETD6, ENSG00000289004, RIPOR1, UTP4, CHTF8, DERPC, SNTB2, ZNF19, CMC2,
CENPN, ENSG00000286221, ENSG00000197912, RPL13, ENSG00000200084, VPS9D1, TIMM22, TSR1, ENSG00000289388, SPAG7, AC004771.4, ENSG00000262678, AC004771.3, BACC1, SNORA48, PER1, RPL26, ENSG00000263809, ENSG00000288750, CFAP52, STX8, ZNF18, ENSG00000289910, SPECC1, PIGS,
FAM222B, PIP4K2B, MED1, P3H4, BRCA1, NBR2, TMUB2, ASB16-AS1, ENSG00000233483, ENSG00000267278, ARHGAP27, CDC27, MBTD1, UTP18, COIL, MKS1, LPO, LOC105371841, DCAF7, ENSG00000288894, STRADA, ARSG, RAB37, NAT9, SLC38A12,
FDXR, TMEM94, TNRC6C, HGS, ARL16, ARHGDIA, ANAPC11, ALYREF, LRRC45, CENPX, CCDC57, CSNK1D, ENSG00000287737, WDR45B, ENSG00000279613, ANKRD12, NDUFV2-AS1, ROCK1, AC011731.1, RMC1, CFAP53, MALT1, MALT1-AS1, KDSR, KDSR-DT,
MIDN, TICAM1, MLLT1, GTF2F1, MIR6790, ENSG00000214347, ENSG00000289255, ZNF699, ZNF266, ENSG00000287275, ZNF562, ICAM3, TRMT1, BRME1, CC2D1A, AKAP8, AC005785.1, RAB8A, ARRDC2, TMEM161A, EIF3K, PLD3, C19orf47, ENSG00000279407, MIR3190,
MIR3191, FUT1, RPL13A, RCN3, PRR12, LOC137778871, ZNF611, DNAAF3, AC010327.5, AC010327.7, PPP6R1, ZNF772, ENSG00000268163, ENSG00000268266, ZNF324, MZF1, PUM2, GTF3C2, GTF3C2-AS2, RASGRP3, HNRNPLL, PPM1B, ENSG00000273106, ENSG00000285542, TTC7A,
MCFD2, FOXN2, LOC105374593, RPS27A, CLHC1, UGP2, ENSG00000289943, SPRED2, AAK1, ANXA4, C2orf42, NAGK, AC007881.3, TTC31, CCDC142, C2orf68, KRCC1, TMEM127, CIAO1, MITD1, MRPL30, TXNDC9, EIF5B, TSLIG2, ENSG00000272994,
BUB1, LOC105373554, INSIG2, TMEM185B, MCM6, NR4A2, B3GALT1, AC073050.1, PDK1, ENSG00000225205, ENSG00000289296, HNRNPA3, AC079305.3, MIR4444-1, ITGA4, ITPRID2, OSGEPL1, OSGEPL1-AS1, MYO1B, MYO1B-AS1, SGO2, SUMO1, FAM117B, ABI2, CTDSP1,
BCS1L, ZNF142, TUBA4A, TUBA4B, ACSL3, RHBDD1, ENSG00000290086, SP100, AC009407.1, SDCBP2, STK35, RASSF2, SNX5, MGME1, RBBP9, ENSG00000230400, LOC124904963, NANP, ZNF337-AS1, HM13, DYNLRB1, RALGAPB, ARFGEF2, DDX27, SLC9A8,
RAE1, GID8, NKAIN4, ARFGAP1, MIR647, C21orf91, CCT8, SYNJ1, PAXBP1-AS1, ENSG00000237945, PRDM15, TXNRD2, DGCR8, LINC00896, THAP7, THAP7-AS1, ENSG00000224086, ENSG00000233720, ZNF70, CABIN1, KIAA1671, ASPHD2, HSCB, CHEK2, ENSG00000213888,
Z82244.1, MYH9, EIF3L, ATF4, MRTFA, CCDC134, PACSIN2, TTLL1, NUP50, NUP50-DT, SH3BP5, SATB1, UBE2E1, SLC4A7, TGFBR2, UBP1, SLC25A38, AC104850.2, SLC25A20, TRAIP, MIR5787, MAPKAPK3, TKT, TASOR, ATXN7,
LOC128031834, ZNF654, TRMT10C, USF3, ARHGAP31-AS1, RABL3, GTF2E1, ABTB1, COPB2, COPB2-DT, PXYLP1, CHST2, GMPS, LEKR1, NCEH1, AC108667.2, CCDC39-AS1, CCDC39, ABCF3, MAGEF1, LOC107986163, TRA2B, CCDC50, ENSG00000226435, ENSG00000291192,
LETM1, LYAR, ZBTB49, RFC1, SLC30A9, GUF1, NFXL1, OCIAD1, TMEM165, SRD5A3-AS1, SRP72, ENSG00000289393, GRSF1, MRPL1, AFF1, SMARCAD1, SMARCAD1-DT, OSTC, BLTP1, RAB33B, RAB33B-AS1, ENSG00000145391, CBR4, ENSG00000251445, IRF2,
IRF2-DT, AC099343.4, MTRR, FASTKD3, RICTOR, ENSG00000289196, DAB2, ENSG00000289699, ENSG00000286656, ENSG00000289206, NDUFS4, TRIM23, TRAPPC13, SHLD3, MAST4, ENSG00000229666, AC093523.1, ANKRA2, UTP15, HEXB, AGGF1, ENSG00000285000, SERINC5, ENSG00000288741, ZCCHC9,
CKMT2-AS1, ARB2A, ARB2A-DT, RFESD, CEP120, CSNK1G3, APBB3, SLC35A4, IK, NDUFA2, MIR3655, RBM27, RBM27-POU4F3, SLC26A2, MIR3142HG, STK10, SFXN1, RNF44, RMND5B, CANX, AC008443.9, MIR4638, BLOC1S5, BLOC1S5-TXNDC5, C6orf62,
LINC02828, CMAHP, H4C5, ENSG00000287966, H4C13, ABCF1, ENSG00000290047, DHX16, MDC1, RPL10A, STK38, BYSL, MED20, ENSG00000288721, CUL9, ZNF318, ENSG00000287055, GCLC, KIAA1586, CGAS, DOP1A, LOC124901355, TSTD3P, Z95118.2, SMPD2,
PPIL6, AMD1, RPF2, RNF146, EPB41L2, PEX7, LTV1, EPM2A, AL023806.1, ZBTB2, ZDHHC14, AL117344.2, FBXL18, ARL4A, OSBPL3, HNRNPA2B1, DDX56, BCL7B, POM121C, ENSG00000242073, PTPN12, PHTF2, TMEM60, SEM1, CCZ1P1,
ENSG00000284707, ATP5MF, ATP5MF-PTCD1, GJC3, AC004522.3, TRIM56, ENSG00000290830, PMPCB, ORC5, DNAJB9, THAP5, TMEM168, MDFIC, POT1, ENSG00000224897, TMEM209, SSMEM1, CEP41, MKLN1, ZC3HAV1L, SLC37A3, MKRN1, TPK1, GIMAP6, GIMAP1,
GIMAP1-GIMAP5, FBXO25, XKR6, INTS10, LEPROTL1, ENSG00000289334, EIF4EBP1, TCEA1, SDCBP, CHD7, AC084082.1, SNX16, LINC02235, OSGIN2, DECR1, RBM12B, RBM12B-DT, RBM12B-AS1, OXR1, EIF3H, TAF2, AP005717.2, ATAD2, CHRAC1, ENSG00000280326,
PLEC, SHARPIN, ZNF16, C8orf33, DOCK8, RFX3, ENSG00000232104, ENSG00000288963, ACER2, AL391834.3, NDUFB6, VCP, ARHGEF39, MELK, RNA5SP283, LINC01410, AL512625.3, C9orf40, ENSG00000203321, NMRK1, NAA35, ISCA1, ZNF484, ENSG00000158169, AL133477.2,
TSTD2, NCBP1, PTBP3, KIAA1958, ENSG00000230185, ALAD, CNTRL, PDCL, STXBP1, BBLN, DYNC2I2, SH3GLB2, C9orf78, USP20, FAM78A, UCK1, TTF1, TMEM250, SNAPC4, NOTCH1, TUBB4B, MSL3, ZRSR2, SYAP1, SAT1,
SAT1-DT, LOC127933115, RBM3, AC115618.1, TSR2, PIN4, RLIM, UPRT, COX7B, BTK, RPL36A, RPL36A-HNRNPH2, NXT2, SLC25A5, SLC25A5-AS1, RNF113A, NDUFA1, THOC2, AIFM1, AL139234.1, FMR1, FMR1-AS1, ENSG00000274086, ARHGAP4, DNASE1L1,
FUNDC2, ENSG00000225880, LINC01128, ENSG00000230021, ENSG00000272438, NOC2L, ATAD3B, TNFRSF14, GFOD3P, ACOT7, UBIAD1, DDI2, RNU1-1, AL137802.2, CROCC, MRTO4, EMC1, EIF4G3, KDM1A, TEX46, STPG1, TMEM50A, PHACTR4, MECR, CLSPN,
MYCBP, YBX1, ENSG00000285728, GPBP1L1, LINC00853, ENSG00000225506, EPS15-AS1, NRDC, ZFYVE9, USP24, USP1, ENSG00000288804, LEPR, LEPROT, KYAT3, RBMXL1, MTF2, AGL, SARS1, CEPT1, DRAM2, PHTF1, PHGDH, ZNF697, PEX11B,
GNRHR2, RNVU1-21, MIR5087, THEM4, S100A10, S100A11, GBA1LP, DAP3, YY1AP1, RXFP4, ENSG00000279430, ATF6, ATF6-DT, PRDX6, PRDX6-AS1, QSOX1, SLC41A1, ENSG00000286619, TAF1A, TAF1A-AS1, ZNF678, GUK1, RNF187, ENSG00000279306, ENSG00000258082,
BX323046.2, COX20, PRKCQ-AS1, CAMK1D, RPP38, RPP38-DT, ZNF33A, CDK1, PPP3CB, PPP3CB-AS1, POFUT4, ENSG00000279689, NDST2, ENSG00000272916, MIR4678, CH25H, CPEB3, IDE, EXOC6, ARHGAP19, ARHGAP19-SLIT1, RRP12, AL355490.2, ZFYVE27, BLOC1S2,
ENSG00000231188, SCD, MRPL43, TWNK, SFXN3, GBF1, TAF5, SFR1, ADD3, ADD3-AS1, SFXN4, LHPP, EDRF1, EDRF1-DT, AL158835.2, UROS, LOC124906938, IRF7, SLC67A1, LDHA, UEVLD, CSTF3, CSTF3-DT, HIPK3, ZDHHC5,
LINC02739, FADS1, GANAB, TTC9C, TMEM179B, AP001160.3, TMEM223, MIR6514, RASGRP2, EHD1, ARL2, ARL2-SNX15, CDC42EP2, NEAT1, ENSG00000278050, ENSG00000278144, ENSG00000289883, MALAT1, AP000769.2, ALG1L9P, PGM2L1, TSKU, TSKU-AS1, ENSG00000254699, CWC15,
KDM4D, BIRC3, C11orf65, PCSK7, RNF214, BACE1, HYOU1, GRAMD1B, SPA17, SIAE, ESAM-AS1, PRDM10, PRDM10-DT, CD27-AS1, NOP2, RIMKLB, STYK1, SMIM10L1, AC134349.1, STRAP, KLHL42, MANSC4, SLC2A13, PPHLN1, PLEKHA8P1,
ANO6, ENSG00000289046, SLC38A1, AC004466.2, ARF3, ENSG00000272822, ATF1, LETMD1, KRT18, KRT8, CBX5, PA2G4, RNF41, NEMP1, OS9, TBK1, AC135279.4, SLC35E3, FRS2, RAB3IP, RAB3IP-DT, PHLDA1, ENSG00000257839, E2F7, RLIG1,
AC010201.3, ENSG00000139323, EEA1, CDK17, ERP29, TMEM116, SUDS3, LOC124903031, RHOF, DIABLO, BRI3BP, PUS1, ENSG00000255992, EEF1AKMT1, MTIF3, ENSG00000289827, ALOX5AP, BRCA2, ZAR1L, UFM1, LINC00571, PROSER1, NHLRC3, CCDC122, LACC1,
NEK3, ENSG00000290856, COMMD6, LRP10, IRF9, RPS29, RN7SL2, AL627171.1, ENSG00000282885, GNG2, SOCS4, WDHD1, TIMM9, KIAA0586, PPM1A, SGPP1, FNTB, ENSG00000289626, ADCK1, SEL1L, TTC8, AL135818.1, GPR68, ZNF839, TEDC1,
EIF2AK4, CHST14, SNAP23, TMEM62, MAPDA, LCMT2, EIF3J-DT, MINDY2, MINDY2-DT, GTF2A2, USP3, DENND4A, MAP2K1, KIF23, KIF23-AS1, RPLP1, IMP3, ZFAND6, IL16, SNHG21, AC105339.6, RAMAC, ANPEP, UNC45A, VPS33B,
VPS33B-DT, AC068831.6, ENSG00000284946, LINS1, ASB7, ENSG00000288935, HMOX2, NMRAL1, SNX29, NPIPB2, RRN3, ENSG00000260735, CEP20, RRN3P1, NSMCE1, NSMCE1-DT, ENSG00000103472, ENSG00000284671, KIF22, TMEM219, SEPHS2, CFAP69P1, PSME3IP1, ZNF319, ENSG00000246898,
AC010542.4, NFATC3, WWP2, ST3GAL2, ENSG00000260156, ZNF23, ENSG00000247324, PSMD7, PSMD7-DT, ANKRD11, HASPIN, MED11, AC091153.4, ACAP1, TP53, CNTROB, TRAPPC1, TRIM16, NCOR1, TRIM16L, DHRS7B, EFCAB5, NF1, ZNHIT3, KRT10-AS1,
EIF1, MLX, FMNL1, ENSG00000267121, ABI3, GNGT2, PPP1R9B, ANKRD40, NME2, TRIM25, AC015912.3, MRPS23, SKA2, AC025048.1, METTL2A, CYB561, PRR29, ICAM2, SLC16A6, MAP2K6, MIF4GD, MIF4GD-DT, WBP2, MAFG, NARF,
NARF-AS2, AFG3L2, PTPN2, CEP192, ENSG00000266969, ESCO1, TTC39C, TTC39C-AS1, MAPRE2, SMAD2, ME2, SMAD4, ENSG00000289868, MBD2, TCF4, AC090409.1, ZCCHC2, TCF3, ABHD17A, PLEKHJ1, SF3A2, MIR6789, SGTA, APBA3, FEM1A,
AC005523.1, ENSG00000267852, ZNF426, ZNF426-DT, CDC37, MIR1181, ZNF433-AS1, ENSG00000286098, AC018761.2, PODNL1, DCAF15, PKN1, TPM4, AC008764.5, PIK3R2, ENSG00000268173, GATAD2A, ZNF507, GARRE1, ZNF302, SCGB2B2, ENSG00000279329, COQ8B, ITPKC, PAFAH1B3,
PRR19, ZNF223, ZNF112, CLASRP, PPP1R37, ENSG00000267348, PPP1R13L, DMWD, BCAT2, FLT3LG, ENSG00000273189, BCL2L12, IRF3, FUZ, ENSG00000287001, ENSG00000228323, RPS9, AC245052.1, ZNF671, ZNF446, AC012313.7, TTC32, ENSG00000271991, SLC35F6, EIF2B4,
SNX17, PPP1CB, LOC100505774, TTC27, THADA, CRIPT, PIGF, MSH6, PPP1R21, ENSG00000272663, XPO1, ENSG00000226756, GMCL1, PCBP1, ALMS1, ENSG00000285068, IL18R1, MTLN, CCDC93, ENSG00000279227, PTPN4, AC012508.1, AC012508.2, FAM168B, GPD2,
SCN2A, NEMP2, NEMP2-DT, DNAH7, PLCL1, ORC2, ENSG00000183308, AAMP, PNKD, LRRFIP1, HES6, DTD1, CD93, ENSG00000234832, HM13-AS1, TTLL9, GGT7, TP53RK, ENSG00000271784, NCOA3, NFATC2, GNAS, RPS21, RPS21-DT, AL357033.3,
BRWD1, PTTG1IP, ENSG00000289009, IL17RA, YDJC, SUN2, ZC3H7B, ATXN10, CDPF1, ENSG00000289858, CHKB, CHKB-DT, ARL8B, EDEM1, VGLL4, TBC1D5, LOC105376975, KAT2B, SGO1, ENSG00000231304, ENSG00000223791, GOLGA4, GORASP1, TTC21A, ZNF619,
ZNF501, FYCO1, ENSG00000288717, NME6, ENSG00000289043, SLC26A6, DALRD3, MIR5193, CISH, GNL3, PBRM1, ARHGEF3, SLMAP, SCAANT1, TFG, SPICE1, ENSG00000285943, AC093010.2, TMEM39A, GOLGB1, ENSG00000288868, ALG1L1P, SLC41A3, SLC41A3-AS1, TPRA1,
COPG1, NCK1, NCK1-DT, ARMC8, HPS3, TRIM59, TRIM59-IFT80, MYNN, ENSG00000279673, KLHL24, AC131235.3, RNU6-1105P, GPS2P2, ACAP2, TNK2, NAA50P2, ATP5ME, MYL5, TNIP2, SLC75A1, ENSG00000249673, KIAA0232, LAP3, DCAF16, NCAPG,
OCIAD2, FIP1L1, ENSG00000282278, ENSG00000287534, CCNG2, THAP9, THAP9-AS1, PKD2, AC131944.1, MMRN1, STPG2, RAP1GDS1, ENSG00000214559, ENSG00000289532, MCUB, PRDM5, NUDT6, AFG2A, SPRY1, SCLT1, C4orf33, PRMT9, LINC02273, AC079340.3, PLRG1,
MAP9, RAPGEF2, AADAT, DCTD, MARCHF6, MARCHF6-DT, C5orf22, DROSHA, RAI14, AC025754.1, MRPS30, MRPS30-DT, PARP8, ENSG00000289056, KGD4, GTF2H2C, ENC1, ANKRD31, POC5, TENT2, RPS23, SLC25A46, CDKL3, VTRNA1-3, ARAP3,
PCDH12, ZNF300, SAP30L, SAP30L-AS1, SLU7, CREBRF, NHP2, ENSG00000289726, SSR1, H4C6, H4C11, ZSCAN31, ENSG00000289467, ENSG00000290051, ENSG00000224157, TRIM27, TRIM39, HCG18, ENSG00000270604, LSM2, WHR1, DXO, GPSM3, TAP2, ENSG00000250264,
LINC03219, ENSG00000289559, HCG25, ENSG00000289975, BAK1, SMIM29, SMIM29-AS1, RPS10, RPS10-NUDT3, DEF6, MTCH1, TFEB, TBCC, RRP36, HSP90AB1, SUPT3H, DST, PRIM2, CD109, CD109-AS1, COQ3, RTN4IP1, QRSL1, SEC63, ENSG00000272476,
SERINC1, PKIB, ENSG00000279114, SAMD3, SGK1, ABRACL, FUCA2, STXBP5, TAB2, KATNA1, SYNE1, SCAF8, SYNJ2, AL627422.2, RSPH3, TAGAP-AS1, TCP1, MRPL18, RPS6KA2, DAGLB, KDELR2, INTS15, CCZ1B, MIOS, ENSG00000272894,
PHF14, NUP42, CBX3, GGCT, YAE1-DT, YAE1, POLR2J4, ENSG00000273432, ENSG00000290872, UPP1, SBDS, ELN-AS1, GSAP, ENSG00000273341, ASNS, TAF6, CNPY4, SYPL1, SMIM30, ENSG00000289630, GCC1, ENSG00000273297, GSTK1, KRABD3, LMBR1,
TNKS, PDLIM2, CHILL1, TNFRSF10D, TNFRSF10A, TNFRSF10A-DT, MIR6876, CCDC25, RNU6-1276P, DUSP4, GTF2E2, GSR, ADAM9, TM2D2, AP3M2, AC103724.3, RAB2A, ENSG00000251396, CSPP1, COPS5, AC009812.1, LRRCC1, LAPTM4B, ZNF706, ATP6V1C1,
AP003550.1, EXT1, MTBP, MRPL13, LOC124902026, ZFAT, TRAPPC9, DENND3-AS1, RHPN1, RHPN1-AS1, ZC3H3, RN7SKP175, AC067930.8, ZNF34, PSIP1, CHMP5, BAG1, DCAF12, ATOSB, ENSG00000288586, RNF38, POLR1E, ZNF367, ANP32B, PHF19,
C5, GSN, ENSG00000289285, NIBAN2, ENSG00000204055, ENSG00000288956, ABL1, EDF1, PHKA2, ENSG00000286724, RPS6KA3, ZFX, ZFX-AS1, NDUFB11, RBM10, ZNF41, ENSG00000196741, CFP, SLC35A2, SMC1A, RIBC1, FAM120C, SPIN2B, AL022157.1, IGBP1,
ATP7A, ENSG00000248503, CHM, RPL39, LOC107985694, ZBTB33, SLC25A14, MTMR1, TAFAZZIN, GNB1, ENSG00000238164, H6PD, PIK3CD, MIIP, CPLANE2, CROCCP3, LOC107985101, LOC105376805, NIPAL3, ZNF593, C1orf232, PIGV, NUDC, STX12, AL020997.2,
ZSCAN20, TFAP2E-AS1, ENSG00000273637, ZFP69, MED8, SZT2, RNU5D-1, TMEM69, MOB3C, CZIB, CZIB-DT, PARS2, MIGA1, RNA5SP21, ENSG00000271576, RPF1, SPATA1, GNG5, SH3GLB1, CLCA4-AS1, SNX7, RTCA, ENSG00000224616, SLC25A24, AL359258.2,
ENSG00000280186, PSMA5, DENND2D, LRIG2, LRIG2-DT, RNVU1-2A, ENSG00000244619, POLR3GL, ANKRD34A, ENSG00000287978, RNVU1-8, BCL9, ANP32E, MRPS21, ENSG00000203804, ENSG00000289457, GABPB2, POGZ, S100A16, CHTOP, ENSG00000271853, AL162258.2, SLC27A3, GATAD2B, LOC101928059,
SLC39A1, AL358472.4, PBXIP1, SHC1, SYT11, LOC124904686, LMNA, TSACC, CCT3, ENSG00000290105, TAGLN2, MPC2, SFT2D2, FMO4, VAMP4, RABGAP1L, CRYZL2P, FAM20B, NIBAN1, KIF14, PHLDA3, HHAT, DTL, INTS7, DUSP10,
ITPKB-IT1, RAB4A, RAB4A-AS1, TAF5L, GALNT2, MAP10, PCNX2, ENSG00000251508, ENSG00000289377, ARID4B, GGPS1, HNRNPU, BX323046.1, ZNF496, ZNF496-DT, ENSG00000289728, IDI1, ENSG00000232807, MIR1915, COMMD3, COMMD3-BMI1, ENKUR, ZNF33B, LOC105378268, WASHC2C,
ENSG00000290460, ASAH2B, AL589794.2, RTKN2, SIRT1, VPS26A, HK1, LOC124902444, ZSWIM8, TMEM254, ENSG00000230091, SHLD2, KIF20B, AL157400.3, BTAF1, MARCHF5, SORBS1, PYROXD2, HPS1, HPS1-AS1, ENSG00000289758, LZTS2, POLL, DPCD, FBXW4,
AC010789.2, HPS6, PPRC1, STN1, DUSP5, SHTN1, AC023283.1, EIF3A, ENSG00000289126, PSTK, BCCIP, CYP2E1, PHRF1, STIM1, STIM1-AS1, AC090587.2, TMEM41B, SBF2, HSD17B12, DDB2, OSBP, TKFC, DDB1, MIR1908, FTH1,
ENSG00000279491, ROM1, EML3, POLR2G, STX5, STX5-DT, WDR74, STIP1, SPDYC, PCNX3, MUS81, BRMS1, UNC93B1, ARRB1, CLNS1A, PRCP, DDIAS, PICALM, SMCO4, CEP295, SRSF8, ARHGAP42, ARHGAP42-AS1, YAP1, YAP1-DT
